Gene set: PMC5417569 F5
Species: Homo sapiens
Database: Enrichr library PFOCR Pathways 2023
Study: PMC5417569
Set type: genes read from a pathway figure of a published paper
Resource: https://pfocr.wikipathways.org/

Genes (9):
- MCU (mitochondrial calcium uniporter)
- CD38 (CD38 molecule)
- CAV3 (caveolin 3)
- CAV2 (caveolin 2)
- PLN (phospholamban)
- BCR (BCR activator of RhoGEF and GTPase)
- TNC (tenascin C)
- PPID (peptidylprolyl isomerase D)
- CAV1 (caveolin 1)
